# Blood_platelet (part 2 of 2)

Organism: Homo sapiens
Source: Enrichr library Jensen TISSUES
Set type: genes or proteins expressed in a tissue or cell type
Resource: http://tissues.jensenlab.org/

Genes, continued:
MAPK1, MAPK14, MAPK15, MAPK1IP1L, MAPK3, MAPK4, MAPK6, MAPK8IP3, MAPKAPK2, MAPKAPK3, MAPRE1, MAPRE2, MAPRE3, MARCHF5, MARK2, MARS1, MAST4, MASTL, MAT2A, MAT2B, MATK, MATR3, MAVS, MBLAC2, MBNL1,
MBNL2, MBNL3, MBOAT1, MBOAT2, MBOAT7, MBP, MC4R, MCCC1, MCCC2, MCEMP1, MCF2, MCF2L, MCFD2, MCM4, MCM9, MCOLN1, MCTP1, MCTP2, MCTS1, MCU, MDH1, MDH2, MDP1, ME1, ME2,
ME3, MEAK7, MECP2, MED12L, MED20, MESD, MET, METAP1, METAP1D, METAP2, METTL18, MFAP1, MFAP3, MFAP3L, MFF, MFN1, MFN2, MFSD1, MFSD2B, MFSD6, MGAT1, MGAT4B, MGAT5B, MGLL, MGMT,
MGRN1, MGST1, MGST2, MGST3, MIA2, MICAL1, MICAL3, MICALL1, MICALL2, MICOS10, MICOS13, MICU1, MICU2, MIDEAS, MIEF1, MIEF2, MIEN1, MIER3, MIF, MIF4GD, MIGA2, MIMS2, MINDY1, MINDY2, MINDY3,
MINK1, MINPP1, MIR9-1HG, MIX23, MKNK1, MKRN3, MLC1, MLEC, MLH3, MLKL, MLST8, MLYCD, MMAA, MMAB, MMGT1, MMP21, MMP28, MMP8, MMP9, MMRN1, MMS19, MMUT, MNDA, MOB1A, MOB1B,
MOB2, MOB3A, MOB3B, MOB3C, MOB4, MOGS, MON1B, MON2, MOS, MOSPD2, MOV10, MOV10L1, MPC1, MPC2, MPDU1, MPHOSPH6, MPHOSPH9, MPI, MPIG6B, MPL, MPO, MPP1, MPP7, MPRIP, MPST,
MPV17, MRI1, MROH1, MROH2A, MROH7, MRPL11, MRPL14, MRPL18, MRPL21, MRPL22, MRPL23, MRPL28, MRPL33, MRPL38, MRPL39, MRPL44, MRPL45, MRPL47, MRPL49, MRPL53, MRPL58, MRPS22, MRPS23, MRPS27, MRPS34,
MRPS5, MRPS7, MRRF, MRS2, MRTFB, MRTO4, MSANTD4, MSH5, MSH6, MSL1, MSN, MSRA, MSRB3, MST1R, MT-ATP6, MT-ATP8, MT-CO1, MT-CO2, MT-CO3, MT-CYB, MT-ND1, MT-ND2, MT-ND3, MT-ND4, MT-ND5,
MT-ND6, MTAP, MTCH1, MTCH2, MTCL2, MTDH, MTERF4, MTFP1, MTFR1L, MTHFD1, MTHFR, MTHFS, MTM1, MTMR11, MTMR12, MTMR14, MTMR2, MTMR6, MTMR9, MTNAP1, MTNR1A, MTOR, MTPAP, MTPN, MTRES1,
MTSS1, MTSS2, MTTP, MTURN, MTX1, MTX2, MUC5B, MUSTN1, MVD, MVP, MXRA7, MYADM, MYB, MYBL1, MYBPC1, MYBPC3, MYCBP, MYCBP2, MYCBPAP, MYCT1, MYD88, MYDGF, MYG1, MYH1, MYH10,
MYH11, MYH13, MYH14, MYH2, MYH3, MYH6, MYH7, MYH7B, MYH8, MYH9, MYL10, MYL12A, MYL12B, MYL2, MYL5, MYL6, MYL6B, MYL9, MYLK, MYLK2, MYLK3, MYLK4, MYO10, MYO18A, MYO1A,
MYO1C, MYO1E, MYO1F, MYO1G, MYO3B, MYO5A, MYO5B, MYO5C, MYO7B, MYO9B, MYOCD, MYOF, MYOM1, MZT1, MZT2A, MZT2B, NAA10, NAA15, NAA16, NAA25, NAA38, NAA50, NAALADL2, NAB1, NAB2,
NACA, NADSYN1, NAE1, NAGA, NAGK, NAGLU, NALCN, NALF1, NAMPT, NAMPTP1, NANS, NAP1L1, NAP1L4, NAPA, NAPB, NAPG, NAPRT, NARS1, NAT1, NAV2, NAXD, NAXE, NBAS, NBEA, NBEAL1,
NBEAL2, NBN, NCALD, NCAM2, NCAPH, NCCRP1, NCEH1, NCF1, NCF2, NCK1, NCK2, NCKAP1, NCKAP1L, NCKIPSD, NCLN, NCOA7, NCSTN, NDOR1, NDST1, NDUFA10, NDUFA11, NDUFA12, NDUFA13, NDUFA2, NDUFA3,
NDUFA5, NDUFA6, NDUFA7, NDUFA8, NDUFA9, NDUFAB1, NDUFAF2, NDUFB1, NDUFB10, NDUFB11, NDUFB3, NDUFB4, NDUFB5, NDUFB6, NDUFB7, NDUFB8, NDUFB9, NDUFC2, NDUFS1, NDUFS2, NDUFS3, NDUFS4, NDUFS5, NDUFS6, NDUFS7,
NDUFS8, NDUFV1, NDUFV2, NDUFV3, NEB, NEBL, NECAP1, NECAP2, NECTIN2, NEDD4, NEDD8, NEFH, NEFM, NEK5, NEK6, NEK7, NEK9, NELFB, NELFCD, NENF, NES, NEXMIF, NEXN, NF1, NF2,
NFATC4, NFE2, NFKB1, NFKB2, NFKBIL1, NFRKB, NFS1, NFU1, NFX1, NGDN, NGLY1, NGRN, NHERF1, NHERF4, NHLRC2, NIBAN1, NID1, NID2, NIF3L1, NIN, NINJ2, NIPA1, NIPAL4, NIPSNAP1, NIPSNAP2,
NIPSNAP3A, NIPSNAP3B, NIT1, NIT2, NKD1, NKIRAS2, NKRF, NKTR, NLK, NLRC4, NLRC5, NLRX1, NMD3, NME1, NME1-NME2, NME3, NME4, NME7, NMI, NMNAT3, NMT1, NNT, NOM1, NOMO1, NOMO2,
NOMO3, NONO, NOP14, NOP56, NOP9, NOSTRIN, NOTCH1, NOXA1, NPAS1, NPC2, NPEPL1, NPEPPS, NPLOC4, NPM1, NPTX1, NQO2, NRAP, NRAS, NRBP1, NRCAM, NRDC, NRGN, NRM, NRXN3, NSD1,
NSDHL, NSF, NSFL1C, NT5C, NT5C2, NT5C3A, NT5DC1, NT5E, NTNG1, NTPCR, NUAK1, NUBP1, NUBP2, NUCB1, NUCB2, NUCLEOLIN, NUDC, NUDCD2, NUDCD3, NUDT1, NUDT10, NUDT11, NUDT16, NUDT16L1, NUDT18,
NUDT2, NUDT21, NUDT4, NUDT5, NUMA1, NUMB, NUP107, NUP160, NUP210, NUP42, NUP93, NUTF2, NXF2, OARD1, OAS3, OBSCN, OCIAD1, OCRL, ODAD3, OFD1, OGA, OGDH, OGDHL, OGFR, OGFRL1,
OLA1, OLFM4, OLFML2A, OLFML2B, OPA1, OPA3, OPHN1, OPTN, OR10A5, OR11A1, OR13C3, OR13C8, OR1M1, OR6N2, ORAI1, ORM1, ORM2, ORMDL1, ORMDL2, ORMDL3, OSBP, OSBP2, OSBPL2, OSBPL3, OSBPL5,
OSBPL6, OSBPL8, OSGEP, OSTC, OSTF1, OTOF, OTUB1, OTUD1, OTUD6B, OTULIN, OXCT1, OXCT2, OXR1, OXSR1, P2RX1, P2RY1, P2RY12, P3H1, P4HB, PA2G4, PAAF1, PABPC1, PABPC1L, PABPC1L2A, PABPC1L2B,
PABPC3, PABPC4, PABPC5, PABPN1, PACS1, PACS2, PACSIN1, PACSIN2, PADI2, PADI3, PADI4, PAEP, PAFAH1B1, PAFAH1B2, PAFAH1B3, PAG1, PAICS, PAIP1, PAK1, PAK2, PAK3, PALB2, PANK4, PANX1, PAPSS1,
PAPSS2, PARD3, PARK7, PARN, PARP1, PARP8, PARP9, PARVA, PARVB, PARVG, PATJ, PAWR, PAX7, PAXBP1, PAXX, PBDC1, PBLD, PCBD2, PCBP1, PCBP2, PCBP3, PCBP4, PCCA, PCCB, PCDHAC2,
PCDHB16, PCF11, PCK1, PCK2, PCLO, PCMT1, PCMTD1, PCNA, PCNP, PCOLCE2, PCSK1N, PCSK6, PCTP, PCYOX1, PCYOX1L, PCYT2, PDAP1, PDCD10, PDCD4, PDCD5, PDCD6, PDCD6IP, PDCL3, PDE12, PDE2A,
PDE3A, PDE3B, PDE4C, PDE4D, PDE4DIP, PDE5A, PDE6D, PDE8B, PDGFA, PDGFB, PDGFC, PDGFD, PDGFRA, PDGFRB, PDHA1, PDHA2, PDHB, PDHX, PDIA3, PDIA4, PDIA5, PDIA6, PDK1, PDK2, PDK3,
PDLIM1, PDLIM5, PDLIM7, PDP1, PDPK1, PDPR, PDS5B, PDXDC1, PDXK, PDXP, PDZD2, PDZD8, PEA15, PEAK1, PEAR1, PEBP1, PEDS1, PEF1, PEG3, PELO, PEPD, PEX1, PEX11B, PEX14, PEX19,
PEX3, PEX6, PF4, PF4V1, PFAS, PFDN1, PFDN2, PFDN4, PFDN5, PFDN6, PFKL, PFKM, PFKP, PFN1, PFN2, PFN3, PGAM1, PGAM2, PGAM4, PGBD3, PGD, PGK1, PGK2, PGLS, PGLYRP1,
PGLYRP2, PGM1, PGM2, PGM2L1, PGM3, PGP, PGRMC1, PHACTR2, PHB1, PHB2, PHEX, PHF12, PHF20, PHF20L1, PHGDH, PHKA1, PHKA2, PHKB, PHKG2, PHLDB1, PHPT1, PHYKPL, PI4KA, PICALM, PIEZO1,
PIEZO2, PIF1, PIGG, PIGN, PIGV, PIH1D1, PIK3C3, PIK3CA, PIK3CB, PIK3CD, PIK3CG, PIK3R1, PIK3R2, PIK3R3, PIKFYVE, PIN1, PIN4, PIP, PIP4K2A, PIP4K2B, PIP4K2C, PIP4P1, PIP4P2, PIP5K1A, PIP5K1B,
PIP5K1C, PISD, PITHD1, PITPNA, PITPNB, PITPNC1, PITPNM2, PITRM1, PKD1, PKHD1L1, PKIB, PKLR, PKM, PKN1, PKN2, PKP1, PKP2, PLA2G15, PLA2G4A, PLAA, PLB1, PLBD1, PLCB2, PLCB3, PLCB4,
PLCG2, PLCH1, PLD3, PLD5, PLD6, PLEC, PLEK, PLEKHA5, PLEKHD1, PLEKHF1, PLEKHF2, PLEKHG2, PLEKHG3, PLEKHH1, PLEKHH2, PLEKHH3, PLEKHO1, PLEKHO2, PLG, PLGLB1, PLGLB2, PLGRKT, PLIN2, PLIN3, PLOD1,
PLOD3, PLP2, PLPBP, PLPP6, PLS1, PLS3, PLSCR1, PLSCR4, PLTP, PLVAP, PLXDC2, PLXNA1, PLXNA2, PLXNA3, PLXNA4, PLXNB2, PLXNB3, PLXNC1, PLXND1, PMM1, PMM2, PMPCA, PMPCB, PMVK, PNKD,
PNKP, PNMA1, PNMA2, PNMA5, PNMA8B, PNP, PNPLA6, PNPLA8, PNPO, POFUT1, POGK, POGLUT1, POGLUT2, POLB, POLD1, POLR2H, POLR3G, PON2, POSTN, POTEB, POTEC, POTEF, POTEG, POTEH, POTEI,
POTEJ, POTEM, PPA1, PPA2, PPAT, PPBP, PPCDC, PPCS, PPFIA1, PPFIA2, PPFIA3, PPFIA4, PPIA, PPIAL4C, PPIAL4G, PPIB, PPIC, PPID, PPIE, PPIF, PPIH, PPIL1, PPIL3, PPIP5K2, PPM1A,
PPM1B, PPM1F, PPM1L, PPM1N, PPME1, PPOX, PPP1CA, PPP1CB, PPP1CC, PPP1R11, PPP1R12A, PPP1R12C, PPP1R14A, PPP1R14B, PPP1R18, PPP1R2, PPP1R21, PPP1R3D, PPP1R7, PPP1R9A, PPP2CA, PPP2CB, PPP2R1A, PPP2R1B, PPP2R2A,
PPP2R2B, PPP2R2C, PPP2R2D, PPP2R5A, PPP2R5B, PPP2R5C, PPP2R5D, PPP2R5E, PPP3CA, PPP3CB, PPP3CC, PPP3R1, PPP3R2, PPP4C, PPP4R1, PPP5C, PPP6C, PPP6R1, PPP6R2, PPP6R3, PPT1, PRAF2, PRCP, PRDM11, PRDM2,
PRDX1, PRDX2, PRDX3, PRDX4, PRDX5, PRDX6, PREB, PREP, PREX1, PREX2, PRG2, PRG3, PRICKLE4, PRKAA1, PRKAA2, PRKAB1, PRKAB2, PRKACA, PRKACB, PRKACG, PRKAG1, PRKAG2, PRKAG3, PRKAR1A, PRKAR1B,
PRKAR2A, PRKAR2B, PRKCA, PRKCB, PRKCD, PRKCE, PRKCG, PRKCH, PRKCQ, PRKCSH, PRKD1, PRKD2, PRKD3, PRKG1, PRKG2, PRKX, PRMT1, PRMT5, PRMT8, PRNP, PROS1, PROSER2, PROSER3, PRPF18, PRPF19,
PRPF38B, PRPH, PRPS1, PRPS1L1, PRPS2, PRPSAP1, PRPSAP2, PRR11, PRR14L, PRR25, PRRC1, PRRC2A, PRRC2C, PRRG1, PRRT4, PRSS1, PRSS22, PRSS3, PRTFDC1, PRTN3, PRUNE1, PRUNE2, PRXL2B, PSAP, PSEN1,
PSEN2, PSG5, PSMA1, PSMA2, PSMA3, PSMA4, PSMA5, PSMA6, PSMA7, PSMA8, PSMB1, PSMB10, PSMB2, PSMB3, PSMB4, PSMB5, PSMB6, PSMB7, PSMB8, PSMB9, PSMC1, PSMC2, PSMC3, PSMC4, PSMC5,
PSMC6, PSMD1, PSMD10, PSMD11, PSMD12, PSMD13, PSMD14, PSMD2, PSMD3, PSMD4, PSMD5, PSMD6, PSMD7, PSMD8, PSMD9, PSME1, PSME2, PSMF1, PSMG1, PSMG2, PSMG3, PSPC1, PSPH, PSTPIP2, PTBP1,
PTBP2, PTBP3, PTCD1, PTDSS1, PTDSS2, PTEN, PTER, PTGDR, PTGES2, PTGES3, PTGES3L-AARSD1, PTGIR, PTGR1, PTGR3, PTGS1, PTGS2, PTK2, PTK2B, PTK7, PTMA, PTP4A1, PTP4A2, PTPA, PTPN1, PTPN11,
PTPN12, PTPN18, PTPN23, PTPN4, PTPN6, PTPN7, PTPRA, PTPRB, PTPRC, PTPRCAP, PTPRE, PTPRF, PTPRJ, PTPRK, PTPRQ, PTRH2, PTRHD1, PTS, PTTG1IP, PUDP, PUM2, PURA, PURB, PUS1, PVALB,
PWP2, PXDNL, PYCARD, PYCR2, PYGB, PYGL, PYGM, PYM1, QARS, QDPR, QNG1, QRICH2, QSOX1, QTGAL, QTMAN, R3HCC1L, RAB10, RAB11A, RAB11B, RAB11FIP3, RAB11FIP4, RAB12, RAB13, RAB14, RAB15,
RAB18, RAB19, RAB1A, RAB1B, RAB20, RAB21, RAB22A, RAB24, RAB25, RAB26, RAB27A, RAB27B, RAB29, RAB2A, RAB2B, RAB30, RAB31, RAB32, RAB33A, RAB33B, RAB34, RAB35, RAB37, RAB38, RAB39A,
RAB3A, RAB3B, RAB3C, RAB3D, RAB3GAP1, RAB3GAP2, RAB3IL1, RAB41, RAB4A, RAB4B, RAB4BP, RAB5A, RAB5B, RAB5C, RAB6A, RAB6B, RAB6C, RAB7A, RAB8A, RAB8B, RAB9A, RAB9B, RABAC1, RABEP1, RABEP2,
RABGAP1, RABGAP1L, RABGGTA, RABGGTB, RABIF, RABL2A, RABL2B, RABL3, RABL6, RAC1, RAC2, RAC3, RACK1, RAD23A, RAD23B, RAD50, RAE1, RAF1, RALA, RALB, RALBP1, RALGAPA1, RALGAPA2, RALYL, RAN,
RANBP1, RANBP10, RANBP2, RANBP6, RANBP9, RAP1A, RAP1B, RAP1GAP, RAP1GAP2, RAP1GDS1, RAP2A, RAP2B, RAP2C, RAPGEF2, RARRES2, RARS1, RASA1, RASA2, RASA3, RASAL1, RASAL3, RASGRP2, RASGRP3, RASSF3, RASSF6,
RB1CC1, RBBP4, RBBP7, RBBP8NL, RBCK1, RBM12, RBM12B, RBM14, RBM24, RBM25, RBM3, RBM38, RBM46, RBM47, RBM4B, RBM5, RBMX, RBMXL1, RBMXL2, RBP3, RBP4, RBPMS, RBPMS2, RC3H2, RCHY1,
RCN1, RCN2, RCSD1, RDH11, RDH12, RDH13, RDH14, RDX, RECK, RECQL5, REEP4, REEP5, RELA, RELCH, RENBP, REPS2, RER1, REST, RETN, RETREG2, RETREG3, REV1, REV3L, REXO1, REXO1L11P,
REXO2, RFC4, RFT1, RFTN1, RFX7, RGCC, RGL2, RGS10, RGS18, RGS19, RGS3, RGS6, RGS7, RHAG, RHBDD1, RHBDF2, RHCE, RHCG, RHD, RHEB, RHOA, RHOB, RHOC, RHOF, RHOG,
RHOJ, RHOQ, RHOT1, RHOT2, RHOU, RHOV, RIC8A, RIC8B, RICTOR, RILP, RILPL1, RILPL2, RIMBP3, RIMBP3B, RIMBP3C, RIMKLA, RIMOC1, RIMS2, RIN2, RIN3, RINL, RINT1, RIOK1, RIPK1, RIPK4,
RIPOR3, RIT1, RMC1, RMDN1, RMDN2, RMDN3, RMND5A, RNASE2, RNASE3, RNASEH2B, RNASEL, RNF103, RNF11, RNF123, RNF130, RNF144A, RNF157, RNF17, RNF170, RNF185, RNF20, RNF213, RNF214, RNF217, RNF25,
RNF31, RNF39, RNF40, RNF7, RNH1, RNPEP, RO60, ROCK1, ROCK2, RORA, ROS1, RP1, RP1-241P17, RP2, RPA2, RPA3, RPE, RPGRIP1L, RPIA, RPL10, RPL10A, RPL10L, RPL11, RPL12, RPL13,
RPL13A, RPL14, RPL15, RPL17-C18orf32, RPL18, RPL18A, RPL19, RPL21, RPL22, RPL23, RPL23A, RPL24, RPL26, RPL26L1, RPL27, RPL27A, RPL28, RPL29, RPL3, RPL30, RPL31, RPL32, RPL34, RPL35, RPL35A,
RPL36A, RPL37A, RPL38, RPL4, RPL5, RPL6, RPL7, RPL7A, RPL8, RPL9, RPLP0, RPLP1, RPLP2, RPN1, RPN2, RPS10, RPS11, RPS12, RPS13, RPS14, RPS15, RPS15A, RPS16, RPS17, RPS18,
RPS19, RPS2, RPS20, RPS21, RPS23, RPS25, RPS26, RPS27, RPS27A, RPS27L, RPS28, RPS3, RPS3A, RPS4X, RPS4Y1, RPS4Y2, RPS5, RPS6, RPS6KA1, RPS6KA2, RPS6KA3, RPS6KA6, RPS6KB1, RPS6KB2, RPS6KC1,
RPS7, RPS8, RPS9, RPSA, RPSA2, RPUSD2, RRAGA, RRAGB, RRAGC, RRAGD, RRAS, RRAS2, RRBP1, RRM2, RRM2B, RRP12, RSAD2, RSKR, RSU1, RTCA, RTCB, RTN1, RTN2, RTN3, RTN4,
RTRAF, RUFY1, RUNDC3A, RUSF1, RUVBL1, RUVBL2, RWDD1, RXFP1, RXFP4, RYR1, RYR2, RYR3, S100A10, S100A11, S100A12, S100A14, S100A4, S100A6, S100A8, S100A9, S100P, SACM1L, SACS, SAE1, SAFB,
SAFB2, SAG, SAMD14, SAMD9, SAMD9L, SAMHD1, SAMM50, SAR1A, SAR1B, SARS1, SARS2, SART1, SART3, SAV1, SBDS, SBF2, SCAF11, SCAI, SCAMP2, SCAMP3, SCAMP4, SCAND3, SCAPER, SCARB2, SCARF1,
SCCPDH, SCFD1, SCFD2, SCMH1, SCN5A, SCO1, SCP2, SCP2D1, SCPEP1, SCRN1, SCRN2, SCRN3, SCYL1, SCYL2, SCYL3, SDC4, SDF2, SDF2L1, SDF4, SDHA, SDHB, SDHC, SDHD, SDR39U1, SDSL,
SEBOX, SEC11A, SEC13, SEC14L5, SEC16A, SEC23A, SEC23B, SEC23IP, SEC24A, SEC24B, SEC24C, SEC24D, SEC31A, SEC31B, SEC61A1, SEC61A2, SEC61B, SEC61G, SEC62, SEL1L, SELENBP1, SELENOF, SELENOI, SELP, SEMA4D,
SEMA6C, SENP5, SEPTIN1, SEPTIN10, SEPTIN11, SEPTIN14, SEPTIN2, SEPTIN4, SEPTIN5, SEPTIN6, SEPTIN7, SEPTIN8, SEPTIN9, SERBP1, SERF2, SERINC3, SERPINA1, SERPINA4, SERPINB1, SERPINB10, SERPINB12, SERPINB3, SERPINB4, SERPINB6, SERPINB8,
SERPINB9, SERPINC1, SERPIND1, SERPINE1, SERPINE2, SERPINF1, SERPINF2, SERPING1, SERPINH1, SERPINI2, SESN3, SET, SETX, SF3A3, SF3B3, SFMBT2, SFN, SFPQ, SFRP2, SFT2D2, SFT2D3, SFXN1, SFXN2, SFXN3, SFXN5,
SGTA, SGTB, SH3BGRL, SH3BGRL2, SH3BGRL3, SH3BP1, SH3GL1, SH3GL2, SH3GLB1, SH3GLB2, SH3KBP1, SH3PXD2A, SHANK1, SHC1, SHCBP1, SHMT1, SHMT2, SHOC2, SHPK, SHTN1, SIAE, SIDT1, SIGIRR, SIGMAR1, SIK3,
SIPA1, SIRPA, SIRT2, SIRT3, SIRT5, SIX5, SKAP2, SKIC2, SKIC3, SKIC8, SKP1, SKP2, SLA2, SLAIN2, SLC10A3, SLC12A1, SLC14A2, SLC15A1, SLC16A3, SLC16A7, SLC17A5, SLC18A2, SLC1A5, SLC22A1, SLC22A3,
SLC25A1, SLC25A10, SLC25A11, SLC25A12, SLC25A13, SLC25A15, SLC25A2, SLC25A20, SLC25A24, SLC25A3, SLC25A31, SLC25A35, SLC25A4, SLC25A40, SLC25A46, SLC25A5, SLC25A6, SLC27A2, SLC27A4, SLC27A5, SLC29A1, SLC2A1, SLC2A14, SLC2A3, SLC30A1,
SLC30A7, SLC30A9, SLC32A1, SLC33A1, SLC35B2, SLC35B4, SLC35D1, SLC35D3, SLC35E1, SLC37A1, SLC39A11, SLC39A3, SLC39A4, SLC39A7, SLC39A9, SLC3A2, SLC40A1, SLC41A1, SLC43A3, SLC44A1, SLC44A2, SLC4A1, SLC4A11, SLC4A2, SLC50A1,
SLC66A1, SLC66A2, SLC66A3, SLC67A1, SLC6A11, SLC6A12, SLC6A13, SLC6A17, SLC6A2, SLC6A3, SLC6A4, SLC6A6, SLC6A8, SLC75A1, SLC8A3, SLC9A1, SLC9A2, SLC9A9, SLCO2B1, SLCO3A1, SLF1, SLFN14, SLIRP, SLITRK4, SLK,
SLMAP, SMAD1, SMAD2, SMAD3, SMAD5, SMAD9, SMAP1, SMAP2, SMARCA5, SMARCD1, SMARCD2, SMARCD3, SMARCE1, SMC1B, SMC3, SMC6, SMDT1, SMG8, SMG9, SMIM5, SMS, SMTN, SMYD1, SMYD3, SNAP23,
SNAP29, SNAP91, SNAPIN, SNCA, SNCB, SND1, SNF8, SNN, SNRPA, SNRPA1, SNRPB, SNRPB2, SNRPD1, SNRPD2, SNRPD3, SNRPE, SNRPN, SNTA1, SNTB1, SNTB2, SNU13, SNURF, SNX1, SNX10, SNX12,
SNX17, SNX18, SNX2, SNX24, SNX27, SNX3, SNX30, SNX32, SNX4, SNX5, SNX6, SNX8, SNX9, SOD1, SOD2, SORBS2, SORCS2, SORD, SORT1, SOS1, SOS2, SOX11, SP100, SPAG9, SPARC,
SPART, SPAST, SPATA17, SPATA19, SPATA2L, SPATA7, SPCS1, SPCS2, SPCS3, SPDYE4, SPECC1, SPG11, SPIRE1, SPIRE2, SPN, SPNS1, SPOPL, SPP2, SPR, SPRYD4, SPRYD7, SPTA1, SPTAN1, SPTB, SPTBN1,
SPTBN2, SPTBN4, SPTLC1, SPTY2D1, SQOR, SQSTM1, SRA1, SRC, SREBF1, SREBF2, SRGN, SRI, SRM, SRMS, SRP14, SRP19, SRP68, SRP72, SRP9, SRPRA, SRPRB, SRRT, SRSF1, SRSF11, SRSF2,
SRSF3, SRSF4, SRSF5, SRSF6, SRSF7, SRSF9, SSB, SSBP1, SSH3, SSR1, SSR2, SSR3, SSR4, ST13, ST3GAL4, ST3GAL6, ST6GAL1, STAM, STAM2, STAMBP, STARD13, STARD3NL, STARD9, STAT1, STAT2,
STAT3, STAT5A, STAT5B, STAT6, STEAP3, STIM1, STIM2, STING1, STIP1, STK10, STK11IP, STK17A, STK25, STK26, STK3, STK36, STK38, STK38L, STK39, STK4, STMN1, STMN2, STN1, STOM, STOML2,
STOML3, STON2, STPG4, STRAP, STRIP1, STRIP2, STRN, STRN3, STRN4, STT3A, STT3B, STUB1, STUM, STX10, STX11, STX12, STX16, STX17, STX18, STX2, STX3, STX4, STX5, STX6, STX7,
STX8, STXBP1, STXBP2, STXBP3, STXBP5, STXBP5L, STYXL2, SUB1, SUCLA2, SUCLG1, SUCLG2, SUCNR1, SUGP1, SUGT1, SULT1A1, SULT1A2, SULT1A4, SUMF1, SUMF2, SUMO2, SUMO3, SUMO4, SUN2, SUPT16H, SURF1,
SURF4, SUSD1, SUSD2, SUSD3, SV2A, SVIL, SVIP, SVOPL, SYAP1, SYCP1, SYCP2, SYK, SYNCRIP, SYNE1, SYNE2, SYNGR2, SYNJ1, SYNJ2, SYNJ2BP, SYPL1, SYT10, SYTL2, SYTL4, TAB1, TAB2,
TACC1, TACC2, TACC3, TACO1, TADA2B, TAF15, TAF1A, TAF1B, TAF5, TAGLN2, TAGLN3, TALDO1, TANGO2, TANGO6, TANK, TAOK1, TAOK2, TAOK3, TAP1, TAP2, TAPBP, TAPBPL, TAPT1, TARDBP, TARS1,
TARS3, TATDN1, TAX1BP3, TBC1D10B, TBC1D13, TBC1D15, TBC1D20, TBC1D22A, TBC1D22B, TBC1D23, TBC1D24, TBC1D5, TBC1D8B, TBC1D9B, TBCA, TBCB, TBCC, TBCD, TBCE, TBCEL, TBK1, TBL2, TBR1, TBX20, TBXA2R,
TBXAS1, TC2N, TCAP, TCEAL9, TCERG1L, TCHH, TCIM, TCIRG1, TCL1A, TCP1, TCP11L1, TCP11L2, TDRD6, TDRKH, TDRP, TEC, TECR, TEF, TEKT1, TENT5C, TERF2IP, TES, TESC, TEX15, TEX2,
TEX264, TF, TFAM, TFCP2, TFG, TFPI, TFRC, TGFB1, TGFB1I1, TGFB2, TGFBI, TGM3, TGOLN2, TGS1, THAP2, THAP5, THBS1, THBS2, THBS3, THEM4, THEM6, THNSL1, THNSL2, THRAP3, THSD7A,
THUMPD1, TIA1, TIAL1, TIAM1, TICAM2, TIGD5, TIMCC, TIMM13, TIMM21, TIMM22, TIMM23B, TIMM44, TIMM50, TIMM9, TIMP1, TIMP3, TIPE2, TIPRL, TJAP1, TJP1, TJP2, TK2, TKFC, TKT, TKTL2,
TLCD3A, TLK1, TLK2, TLN1, TLN2, TLR4, TLR7, TLR9, TLX2, TM6SF1, TM9SF1, TM9SF2, TM9SF3, TM9SF4, TMBIM1, TMC1, TMC6, TMC8, TMCC1, TMCC2, TMCO1, TMED1, TMED10, TMED2, TMED3,
TMED4, TMED5, TMED8, TMED9, TMEM109, TMEM11, TMEM123, TMEM126A, TMEM132C, TMEM141, TMEM14C, TMEM150C, TMEM163, TMEM164, TMEM165, TMEM167B, TMEM17, TMEM181, TMEM184C, TMEM205, TMEM222, TMEM223, TMEM245, TMEM254, TMEM256,
TMEM263, TMEM33, TMEM40, TMEM41A, TMEM41B, TMEM43, TMEM50A, TMEM50B, TMEM63A, TMEM63B, TMEM64, TMEM65, TMEM68, TMEM87A, TMEM87B, TMEM9, TMEM97, TMEM9B, TMF1, TMOD1, TMOD2, TMOD3, TMPO, TMPPE, TMPRSS13,
TMSB10, TMSB4X, TMSB4Y, TMT1A, TMTC4, TMUB1, TMUB2, TMX1, TMX3, TMX4, TNC, TNFAIP1, TNFAIP8, TNIK, TNIP1, TNIP2, TNKS, TNNC2, TNNI3, TNNI3K, TNPO1, TNPO2, TNPO3, TNRC18, TNS1,
TNS2, TNS3, TOLLIP, TOM1, TOM1L2, TOMM20, TOMM22, TOMM40, TOMM40L, TOMM70, TOP1, TOP2B, TOP6BL, TOR1A, TOR1AIP1, TOR1AIP2, TOR2A, TOR4A, TP53BP2, TP53I3, TP53RK, TP63, TPD52, TPD52L2, TPGS2,
TPI1, TPM1, TPM2, TPM4, TPMT, TPP1, TPP2, TPR, TPRKB, TPST2, TPT1, TPX2, TRA2A, TRA2B, TRADD, TRAF2, TRAF6, TRAFD1, TRAK1, TRAM1, TRAP1, TRAPPC1, TRAPPC10, TRAPPC11, TRAPPC12,
TRAPPC13, TRAPPC2, TRAPPC2L, TRAPPC3, TRAPPC4, TRAPPC5, TRAPPC6B, TRAPPC8, TRAPPC9, TREML1, TREML2, TRIM13, TRIM21, TRIM25, TRIM28, TRIM31, TRIM5, TRIM51, TRIM56, TRIM58, TRIM6, TRIM62, TRIO, TRIOBP, TRIP10,
TRIP12, TRIP4, TRMT2B, TRMT44, TRNT1, TRO, TRPC3, TRPC6, TRPC7, TRPM6, TRPS1, TRRAP, TSC22D2, TSC22D3, TSC22D4, TSEN2, TSFM, TSG101, TSHZ3, TSLIG3A, TSN, TSNAX, TSNAXIP1, TSPAN14, TSPAN15,
TSPAN18, TSPAN2, TSPAN32, TSPAN33, TSPAN4, TSPAN9, TSPO, TSSK2, TSSK3, TST, TSTD1, TTC1, TTC21A, TTC27, TTC28, TTC3, TTC38, TTC39A, TTC39B, TTC39C, TTC4, TTC5, TTC7B, TTC8, TTC9,
TTC9B, TTC9C, TTLL12, TTLL6, TTN, TTR, TTYH3, TUBA1A, TUBA1B, TUBA1C, TUBA3C, TUBA3D, TUBA3E, TUBA4A, TUBA8, TUBAL3, TUBB, TUBB1, TUBB2A, TUBB2B, TUBB3, TUBB4A, TUBB4B, TUBB6, TUBB8,
TUBG1, TUBG2, TUBGCP2, TUBGCP3, TUBGCP4, TUFM, TUT4, TUT7, TWF1, TWF2, TWIST1, TWIST2, TWSG1, TXN, TXN2, TXNDC12, TXNDC17, TXNDC5, TXNDC9, TXNIP, TXNL1, TXNL4A, TXNL4B, TXNRD1, TYMP,
TYROBP, U2AF1, U2AF1L4, U2AF2, UACA, UBA1, UBA3, UBA5, UBA52, UBA6, UBA7, UBAC1, UBAC2, UBAP1, UBAP2L, UBASH3A, UBASH3B, UBB, UBC, UBE2B, UBE2D1, UBE2D2, UBE2D3, UBE2D4, UBE2F,
UBE2G1, UBE2H, UBE2I, UBE2J1, UBE2K, UBE2L3, UBE2L6, UBE2M, UBE2N, UBE2NL, UBE2O, UBE2Q1, UBE2Q2, UBE2V1, UBE2V2, UBE2Z, UBE3A, UBE3C, UBE4A, UBE4B, UBIAD1, UBL3, UBL4A, UBL7, UBP1,
UBQLN1, UBQLN2, UBQLN4, UBR1, UBR2, UBR4, UBXN1, UBXN4, UBXN6, UBXN7, UCHL3, UCHL5, UCK1, UCP1, UCP2, UFC1, UFD1, UFL1, UFM1, UGDH, UGGT1, UGGT2, UGP2, UGT1A4, UGT1A7,
UGT8, ULK3, UMPS, UNC13C, UNC13D, UNC45A, UNC80, UPF1, UQCC1, UQCC2, UQCR10, UQCR11, UQCRB, UQCRC1, UQCRC2, UQCRFS1, UQCRH, UQCRQ, URI1, URM1, UROD, USE1, USH1C, USO1, USP11,
USP12, USP13, USP14, USP15, USP19, USP24, USP25, USP39, USP4, USP40, USP47, USP5, USP7, USP9X, USP9Y, UTP14A, UTP14C, UTP20, UTRN, UVRAG, UXS1, VAC14, VAMP1, VAMP2, VAMP3,
VAMP4, VAMP5, VAMP7, VAMP8, VANGL1, VAPA, VAPB, VARS1, VASP, VAT1, VAV1, VAV3, VBP1, VCAM1, VCL, VCP, VCPIP1, VDAC1, VDAC2, VDAC3, VEGFC, VIL1, VIM, VIPAS39, VIRMA,
VKORC1, VKORC1L1, VLDLR, VMA12, VMA21, VMA22, VMP1, VNN1, VPS13A, VPS13C, VPS13D, VPS16, VPS18, VPS25, VPS26A, VPS26B, VPS26C, VPS28, VPS29, VPS33A, VPS33B, VPS35, VPS35L, VPS36, VPS37A,
VPS37B, VPS37C, VPS39, VPS45, VPS4A, VPS4B, VPS50, VPS51, VPS52, VPS53, VPS54, VPS8, VSIR, VTA1, VTI1A, VTI1B, VWA3B, VWA5A, VWA5B1, VWF, WARS1, WAS, WASF1, WASF2, WASF3,
WASH4P, WASHC2A, WASHC3, WASHC4, WASHC5, WASL, WBP2, WDFY1, WDFY3, WDR1, WDR11, WDR13, WDR20, WDR26, WDR33, WDR35, WDR37, WDR43, WDR44, WDR45, WDR47, WDR48, WDR5, WDR7, WDR82,
WDR87, WDR91, WDTC1, WIPF1, WIPI1, WIPI2, WNK1, WNK2, WNK4, WNT16, WNT8B, WWC3, WWP1, WWP2, XDH, XIRP2, XK, XPNPEP1, XPNPEP3, XPO4, XPO5, XPO6, XPO7, XPOT, XRCC5,
XRCC6, XRN1, XRN2, XYLT1, XYLT2, YARS1, YBX1, YES1, YIF1B, YIPF4, YIPF5, YIPF6, YKT6, YOD1, YTHDC2, YTHDF1, YWHAB, YWHAE, YWHAG, YWHAH, YWHAQ, YWHAZ, ZAP70, ZBTB41, ZBTB45,
ZBTB9, ZC3H11A, ZC3H13, ZC3H4, ZC3H6, ZC3HAV1, ZC3HAV1L, ZDHHC20, ZFAND1, ZFAND2B, ZFC3H1, ZFP62, ZFPL1, ZFPM1, ZFYVE19, ZFYVE21, ZHX1, ZKSCAN7, ZMPSTE24, ZNF141, ZNF175, ZNF185, ZNF226, ZNF25, ZNF280A,
ZNF292, ZNF300, ZNF318, ZNF44, ZNF461, ZNF462, ZNF467, ZNF519, ZNF530, ZNF559, ZNF567, ZNF585A, ZNF611, ZNF615, ZNF672, ZNF682, ZNF732, ZNF782, ZNF804B, ZNF839, ZNF862, ZNRF2, ZPR1, ZSCAN12, ZSWIM9,
ZW10, ZYX, ZZEF1
